Factor: LIG3 (DNA ligase 3)
Species: Homo sapiens
Database: ChIP-Atlas target genes
Method: ChIP-seq peaks within 1 kb of the transcription start site, averaged over public experiments; at most 1,000 genes are listed

Genes ranked by mean peak score (4):
- ENSA (endosulfine alpha)
- MTRNR2L2 (MT-RNR2 like 2 (pseudogene))
- FAM86B1 (family with sequence similarity 86 member B1 (gene/pseudogene))
- WDFY2 (WD repeat and FYVE domain containing 2)
